Organism: Drosophila melanogaster
Source: Gene Ontology annotations
Aspect: biological process
Evidence codes: IBA biological aspect of ancestor; IEA electronic annotation; IGI genetic interaction

Genes annotated directly (5):
- CG6576 (uncharacterized protein): involved in, IBA
- Son (Son RNA binding protein): involved in, IGI with Rga PMID:29887366
- Not3 (CCR4-NOT transcription complex subunit 3): involved in, IEA
- CG15262 (uncharacterized protein): involved in, IBA; IEA
- Rga (Regena): involved in, IGI with Son PMID:29887366; IBA; IEA

GO term: regulation of stem cell population maintenance
Any process that modulates the frequency, rate or extent of stem cell population maintenance.
Identifier: GO:2000036
Parent terms: is a regulation of developmental process; is a regulation of multicellular organismal process
Regulates: regulates stem cell population maintenance
